DAD1 (Homo sapiens): relations recorded in curated interaction databases

DAD1 interacts with ADRB2 (BioGRID) [PMID 23798571]; ASXL2 (BioGRID) [PMID 35271311]; CANX (BioGRID) [PMID 35271311]; CCDC47 (BioGRID) [PMID 35271311]; CCR6 (BioGRID) [PMID 33961781]; CD27 (BioGRID) [PMID 33961781]; CDK2 (BioGRID) [PMID 21319273]; CFAP68 (BioGRID) [PMID 33961781]; CLEC5A (IntAct/BioGRID) [PMID 26186194, 28514442]; CTNNB1 (BioGRID) [PMID 27684187]; DDOST (IntAct/BioGRID) [PMID 31831667, 35271311]; EED (BioGRID) [PMID 24457600]; EFNB2 (BioGRID) [PMID 26186194]; EIF2AK3 (BioGRID) [PMID 35271311]; ENTPD2 (BioGRID) [PMID 33961781]; EPB41 (IntAct) [PMID 17353931]; ESR2 (BioGRID) [PMID 29509190]; ETS2 (IntAct) [PMID 35914814]; F3 (IntAct/BioGRID) [PMID 26186194, 28514442]; FAM241A (BioGRID) [PMID 33961781, 35271311]; FKBP8 (BioGRID) [PMID 35271311]; FLRT1 (BioGRID) [PMID 33961781]; FSHR (IntAct/BioGRID) [PMID 28514442, 33961781]; GLP1R (BioGRID) [PMID 26272612]; GPBAR1 (BioGRID) [PMID 33961781].
DAD1 interacts with GPR35 (BioGRID) [PMID 33961781]; HLA-B (IntAct) [PMID 17353931]; HNF4A (BIND) [PMID 14988562]; HSCB (IntAct/BioGRID) [PMID 28380382]; HSD11B1 (BioGRID) [PMID 26186194, 33961781]; HSPA8 (BioGRID) [PMID 32687490]; ICAM2 (BioGRID) [PMID 33961781]; IKBKE (IntAct) [PMID 17353931]; IL27RA (BioGRID) [PMID 33961781]; ISG15 (IntAct) [PMID 26259872]; KAT6A (BioGRID) [PMID 35271311]; KRTCAP2 (BioGRID) [PMID 35271311]; LDLRAD4 (BioGRID) [PMID 33961781]; LMBR1L (BioGRID) [PMID 31073040]; LRRC25 (BioGRID) [PMID 33961781]; LRRC32 (BioGRID) [PMID 33961781]; LRRK2 (IntAct/BioGRID) [PMID 31046837]; LRRTM2 (IntAct/BioGRID) [PMID 26186194, 28514442]; MAGT1 (IntAct/BioGRID) [PMID 31831667, 35271311]; MAPT (IntAct) [PMID 35063084]; MCL1 (BioGRID/HPRD) [PMID 10965038]; MLEC (IntAct/BioGRID) [PMID 31831667, 35271311]; NPDC1 (BioGRID) [PMID 33961781]; NRG1 (BioGRID) [PMID 33961781]; NUP85 (BIND) [PMID 15995708].
DAD1 interacts with OST4 (IntAct/BioGRID) [PMID 31831667, 35271311]; OSTC (IntAct) [PMID 31831667]; P2RY2 (BioGRID) [PMID 33961781]; PDCD1 (IntAct/BioGRID) [PMID 28514442]; PGRMC1 (BioGRID) [PMID 35271311]; PICALM (BioGRID) [PMID 35271311]; POR (BioGRID) [PMID 35271311]; RAB2A (BioGRID) [PMID 35271311]; RAF1 (BioGRID) [PMID 36244648]; RB1CC1 (BioGRID) [PMID 34226595]; RNF4 (BioGRID) [PMID 29180619]; RPN1 (IntAct/BioGRID) [PMID 31831667, 35271311]; RPN2 (IntAct/BioGRID) [PMID 28514442, 31831667, 35271311]; SGCA (IntAct/BioGRID) [PMID 26186194, 28514442, 33961781]; SLC1A1 (BioGRID) [PMID 33961781]; SLC5A8 (IntAct/BioGRID) [PMID 28514442]; SMAD4 (BioGRID) [PMID 31932471]; SMG7 (BioGRID) [PMID 35271311]; SRPRB (BioGRID) [PMID 35271311]; STT3A (IntAct/BioGRID) [PMID 31831667, 35271311]; STT3B (IntAct/BioGRID) [PMID 31831667, 35271311]; SYNJ2BP (BioGRID) [PMID 31536960]; TCTN2 (IntAct/BioGRID) [PMID 26638075]; TCTN3 (IntAct/BioGRID) [PMID 26638075]; TECTB (BioGRID) [PMID 33961781].
DAD1 interacts with TGOLN2 (BioGRID) [PMID 35696571]; TIA1 (BioGRID) [PMID 35271311]; TMED5 (BioGRID) [PMID 33961781]; TMEM231 (BioGRID) [PMID 33961781]; TMEM258 (IntAct/BioGRID) [PMID 26472760, 31831667]; TMEM43 (BioGRID) [PMID 35271311]; TMPO (BioGRID) [PMID 35271311]; TOMM40 (BioGRID) [PMID 31536960]; TOMM5 (BioGRID) [PMID 31536960]; TP53 (BioGRID) [PMID 32807901]; TRIM67 (BioGRID) [PMID 36215168]; TUSC3 (BioGRID) [PMID 33961781]; TYROBP (BioGRID) [PMID 33961781]; VDAC1 (BioGRID) [PMID 31536960]; VDAC3 (BioGRID) [PMID 31536960]; VIPR2 (IntAct/BioGRID) [PMID 28514442]; ZACN (BioGRID) [PMID 33961781].
DAD1 is in a complex with DDOST (IntAct/CORUM) [PMID 12887896, 14681455, 27085638, 31831667]; MAGT1 (IntAct/CORUM) [PMID 12887896, 14681455, 27085638, 31831667]; MLEC (IntAct) [PMID 14681455, 27085638, 31831667]; OST4 (IntAct) [PMID 14681455, 27085638, 31831667]; OSTC (IntAct) [PMID 14681455, 27085638, 31831667]; RPN1 (IntAct/CORUM) [PMID 12887896, 14681455, 27085638, 31831667]; RPN2 (IntAct/CORUM) [PMID 12887896, 14681455, 27085638, 31831667]; STT3A (IntAct/CORUM) [PMID 12887896, 14681455, 27085638, 31831667]; STT3B (IntAct/CORUM) [PMID 12887896, 14681455, 27085638, 31831667]; TMEM258 (IntAct) [PMID 14681455, 27085638, 31831667]; TUSC3 (CORUM) [PMID 12887896].